Organism: Homo sapiens
Source: Gene Ontology annotations
Aspect: biological process
Evidence codes: IMP mutant phenotype; ISS sequence or structural similarity; TAS traceable author statement

Genes annotated directly (7):
- JMJD4 (jumonji domain containing 4): involved in, TAS
- JMJD6 (jumonji domain containing 6, arginine demethylase and lysine hydroxylase): involved in, TAS
- JMJD7 (jumonji domain containing 7): involved in, TAS
- P3H3 (prolyl 3-hydroxylase 3): involved in, ISS
- P3H4 (prolyl 3-hydroxylase family member 4 (inactive)): involved in, ISS
- VIPAS39 (VPS33B interacting protein, apical-basolateral polarity regulator, spe-39 homolog): acts upstream of or within, IMP PMID:27435297
- VPS33B (VPS33B late endosome and lysosome associated): acts upstream of or within, IMP PMID:27435297

GO term: peptidyl-lysine hydroxylation
The hydroxylation of peptidyl-lysine to form peptidyl-hydroxylysine.
Identifier: GO:0017185
Parent terms: is a protein hydroxylation; is a peptidyl-lysine modification
Child terms with annotated genes: peptidyl-lysine hydroxylation to 5-hydroxy-L-lysine (1)
